Transcription factor: ZNF654 (zinc finger protein 654)
Species: Homo sapiens
Database: ChEA3, ARCHS4 co-expression library
Content: the 300 genes whose expression follows the factor's most closely across public RNA-seq samples

Co-expressed genes (300):
KRT18P7, CD164, SCYL2, ZNF879, CGGBP1, MAPK6, GPBP1, BZW1, VN1R87P, DAZL, WSB1, LZTFL1, MARCHF7, CUL5, VCPIP1, RPL23AP62, FAM76B, UBE2D3, AFTPH, FYTTD1, ZNF644, RLF, KMT2E, ZNF460, MTMR6,
USP34, ZNF292, HELZ, BRWD1, ZFP69, TAF7, ZNF451, DDHD1, UBR1, OSBPL8, CCDC117, SP4, EXOC5, EPN1, GABPA, DYRK1A, PAPOLA, MATR3, MORC3, ADNP, SMARCAD1, ARFGEF1, ACAP2, RO60, RAB8B,
PDAP1, AURKAIP1, SAMTOR, SBNO1, NACC1, NLRP9, NIPBL, XRN1, SWT1, LCOR, MKLN1, KMT2C, FEM1C, KDM3A, PPIP5K2, RSPRY1, BTBD2, BLZF1, CEP57, LNPK, BCLAF1, PIK3CA, TENT5D, ZNF138, ZNF207,
TMEM123, RIF1, RB1CC1, GPX4, ATP2C1, LNPEP, BIRC2, TMEM259, SHOC2, PEX1, RAB1B, DCUN1D1, TBL1XR1, EIF5A, EXOC8, COX6B1, TOPAZ1, NELFB, MAP2K2, SETX, CDK17, PAIP1P1, KCNQ5, ZNF518A, ZBTB41,
INTS8, LRRC40, CSNK1A1, SUPT3H, PTPA, ZFX, CREB1, B3GALNT1, TTC3, MORF4L1, RC3H1, ZNF148, MED13, NUP58, JAK2, HDGF, ZNF358, FBXO11, PRKCSH, BSG, TMEM163, ARRDC3, MT-CO3, SPIN1, ATP11B,
MYNN, TASOR, POLR2E, SMG1, FRYL, SOCS4, G2E3, SF3B1, AGGF1, TIA1, ERI1, DDX3X, ATN1, RAB18, CD151, ZFAND6, PCM1, TIGD1, RFX7, EDF1, EPM2AIP1, PPP4R2, HNRNPH1, U2AF2, CEP85L,
MARCHF6, PAIP1, PPP1R14B, WDR5B, VMA21, RPS15, CAPNS1, SERINC1, MINDY3, TEX15, BDP1, ZNF277, HNRNPAB, FAM13B, MLLT11, PTGES2, MON2, FBXL19, N4BP2, MTA1, FNBP1L, PRELID1, DVL1, PCMTD1, PABPN1,
TRIP11, SERF2, ZNF254, CFL1, TIPARP, WDR47, NSMAF, HSF2, NME2, LRIF1, GNB2, GSTA4, STUB1, ETNK1, SCRIB, ATP5MF, NFATC2, MDH2, NME4, SNRNP70, ERBIN, MGAT4B, BNIP2, SSBP4, OTUD4,
VBP1, NR2F6, SSBP2, PRMT1, ZNF518B, FNIP1, CDC42EP1, OBI1, PNRC2, GNAI3, CTDNEP1, ARL6IP4, UBA6, ARFGAP3, ZNF91, LRP3, TMF1, MLF2, SLF2, GADD45GIP1, DAZAP1, NHLRC2, LCORL, ECI1, ARRDC4,
SCAF11, CARM1, TLE5, PIAS2, SLC25A46, ZBTB10, PPP1CB, RNF17, TRAPPC6B, PHB1, VPS8, PTMS, ARL5AP2, RBM12B, BLTP1, REC114, SH3GL1, GIPC1, BAG6, PFN1, DZIP3, ZC3H12C, CD81, CALM3, CDC42,
SORBS3, FOXN2, MAPK8, ATP6V0C, ATP6V1A, MAP3K2, EIF3G, ZC3H7B, PGAP1, PTBP3, MAZ, MRPL12, SLC2A4RG, SNX13, UHMK1, NPAT, MINK1, SLC25A10, VARS1, SLC4A7, DDX5, TMEM131L, ZNF770, KDM5B, COX8A,
RPL36, INTS1, ZNF280C, UBE2M, NEK1, PUM2, MZT2B, PNLDC1, MBIP, KDELR1, SLC25A1, TRAF7, ZDHHC17, GNG2, PRPF19, P4HA1, PPDPF, ZMYM5, POLR2L, HNRNPL, FBRSL1, EPS15, ZNF708, ADGRL1, BNIP3L
